Set: GOBP_RELAXATION_OF_VASCULAR_ASSOCIATED_SMOOTH_MUSCLE
Species: Homo sapiens
Database: MSigDB 2026.2.Hs, GO biological process
Description: relaxation of vascular associated smooth muscle
Exact source: GO:0060087

Members (5):
- PRKG1 (protein kinase cGMP-dependent 1)
- INS (insulin)
- RGS2 (regulator of G protein signaling 2)
- MIR153-1 (microRNA 153-1)
- SOD1 (superoxide dismutase 1)
